MYO1B
Homo sapiens, Harmonizome dataset Pathway Commons Protein-Protein Interactions

myosin IB.  (NCBI Entrez Gene Database, 4430)

Link: http://www.ncbi.nlm.nih.gov/gene/4430
Set type: interacting protein
Association: protein-protein associations from low-throughput or high-throughput protein-protein interaction data
Measurement: association by data aggregation

Genes (1054):
ABCE1, ABLIM1, ABLIM3, ACACA, ACADS, ACLY, ACSL4, ACSL5, ACSS2, ACTA1, ACTA2, ACTB, ACTBL2, ACTC1, ACTG1, ACTG2, ACTN1, ACTN4, ACTR1B, ACTR2, ACTR3, ADGRF5, AFG3L2, AGO1, AGO2,
AGO3, AGPAT5, AGR2, AHCTF1, AHCY, AHNAK, AIFM1, AIMP1, AKAP8, ALB, ALDH1B1, ALDH3A2, ALDH8A1, ALKBH7, ALPI, ALYREF, AMPD1, ANPEP, ANXA11, ANXA2, ANXA6, ANXA7, AP1B1, AP1G2, AP2A1,
AP2B1, AP2M1, AP2S1, AP3B1, AP3S1, APOBEC3B, ARCN1, ARF1, ARFGEF2, ARHGAP1, ARHGDIB, ARPC1A, ARPC2, ARPC3, ARPC4, ARPC5, ARRB1, ARSB, ASAH1, ATAD3A, ATG3, ATG4A, ATG4B, ATG7, ATP1A1,
ATP2A2, ATP5F1A, ATP5F1B, ATP5PO, ATP6V0A1, ATP6V1A, ATP6V1B1, ATP6V1B2, ATP6V1C1, ATP6V1D, ATP6V1E1, ATP6V1G1, ATP6V1H, ATP9A, BABAM2, BAG4, BAG6, BANF1, BCLAF1, BEND5, BPNT1, BRF2, BRI3BP, BUB3, BZW1,
BZW2, C11orf58, C18orf32, C1QBP, CAD, CALML5, CAMK2D, CAMK2G, CAND1, CAPG, CAPRIN1, CAPZA1, CAPZA2, CAPZB, CASP3, CBLB, CBR1, CBS, CCDC22, CCDC9, CCM2L, CCT2, CCT3, CCT4, CCT5,
CCT6A, CCT7, CCT8, CD59, CD63, CD9, CDK2, CEBPZ, CES2, CFL1, CFL2, CHD4, CHMP1A, CHMP1B, CHMP2B, CHMP3, CHMP4B, CHMP5, CHTOP, CIAO1, CIZ1, CKAP5, CKB, CLASP1, CLINT1,
CLTA, CLTC, CLTCL1, CNP, COASY, COG1, COG4, COG6, COPA, COPB1, COPB2, COPE, COPG1, COPG2, COPS2, COPS3, COPS4, COPS5, COPS6, COPS7A, COPS7B, COPS8, COPZ1, COQ8A, CORO1B,
CORO1C, COX6C, COXFA4, CPSF6, CPT1A, CSE1L, CSNK2A1, CSNK2A2, CSTB, CTNNA1, CTNNB1, CTPS1, CTSD, CTTN, CUL1, CUL2, CUL3, CUL4A, CYFIP1, CYFIP2, CYP2C8, DAP3, DAPK3, DARS1, DAZAP1,
DBN1, DCTN2, DDB1, DDX1, DDX17, DDX18, DDX20, DDX21, DDX27, DDX39B, DDX3X, DDX3Y, DDX41, DDX5, DDX50, DDX54, DDX6, DECR1, DEK, DENND3, DGAT2L7P, DHCR7, DHX15, DHX16, DHX30,
DHX33, DHX8, DHX9, DIAPH1, DIS3, DKC1, DLAT, DLD, DLST, DNAAF5, DNAH2, DNAJA1, DNAJA2, DNAJB11, DNAJC10, DNAJC13, DNAJC5, DNAJC7, DNM2, DOCK7, DOCK8, DPM3, DRG1, DSP, DST,
DSTN, DTYMK, DUT, DYNC1H1, DYNLL1, E2F3, ECPAS, EEF1A1, EEF1A2, EEF1G, EEF2, EFHD2, EFTUD2, EGFR, EHD1, EIF3L, EIF4A1, EIF4A2, EIF4A3, EIF4G1, EIF4G3, EIF5A, EIF5A2, ELAVL1, ELMO1,
EMD, ENO1, ENO2, ENOX2, EP400, EPB41L2, EPB41L5, EPPK1, EPRS1, ERH, ESR1, ESYT1, EWSR1, EXOC4, EXOSC10, EXOSC2, EZR, F8, FANCD2, FANCI, FARSA, FASN, FBXO25, FIG4, FLG2,
FLII, FLNA, FLNB, FLNC, FLOT1, FMR1, FNTB, FOXK1, FOXK2, FSCN1, FTH1, FTSJ3, FUBP1, FUS, FYCO1, G3BP1, G3BP2, G6PD, GABARAP, GABARAPL2, GAPDH, GART, GBA1, GDI1, GFAP,
GGH, GLMN, GLYR1, GMDS, GMFB, GMPS, GNB1, GNB2, GNB4, GNE, GNL2, GNL3, GOLGA2, GPA33, GPAM, GPD2, GPN1, GRB2, GRWD1, GSN, GSTM1, GSTM3, GSTP1, GTF2I, GTPBP2,
GTPBP4, H2AC19, H2AX, H2BC21, H2BC3, H2BC9, H3C2, H4C6, HACD3, HADHA, HADHB, HDAC1, HDAC2, HELLS, HK1, HLTF, HMGB1, HNRNPA0, HNRNPA1, HNRNPA1L2, HNRNPA2B1, HNRNPA3, HNRNPAB, HNRNPC, HNRNPCL1,
HNRNPD, HNRNPDL, HNRNPF, HNRNPH1, HNRNPH2, HNRNPH3, HNRNPK, HNRNPL, HNRNPM, HNRNPR, HNRNPU, HNRNPUL1, HNRNPUL2, HSP90AA1, HSP90AB1, HSP90AB2P, HSPA1B, HSPA1L, HSPA4, HSPA4L, HSPA5, HSPA6, HSPA7, HSPA8, HSPA9,
HSPB1, HSPD1, HSPH1, HTRA1, HUWE1, IGF2BP1, IGHA1, IGKC, ILF2, ILF3, IMMT, IMPA1, IMPDH2, INTS1, INTS3, INTS5, INTS6, IPO4, IPO5, IPO7, IQCB1, IQGAP1, IQGAP2, IQGAP3, IQSEC1,
IRS4, IST1, ITGB1, ITPR3, JUP, KAT2A, KDM1A, KEAP1, KHDRBS1, KHSRP, KIF2A, KIF5B, KLC4, KLHL12, KNTC1, KPNA2, KPNB1, KRT1, KRT10, KRT13, KRT14, KRT17, KRT18, KRT2, KRT24,
KRT27, KRT5, KRT7, KRT71, KRT75, KRT8, KRT9, KYAT3, L3MBTL3, LACTB, LAMP1, LAMP2, LAMTOR1, LAP3, LARP1, LARP4, LAS1L, LASP1, LBR, LDHA, LDHAL6A, LDHB, LGALS3BP, LGALS4, LGALS7B,
LIMA1, LMNA, LMO7, LRPPRC, LRRC47, LRRFIP2, LRRK2, LTN1, LTV1, LUC7L2, LUC7L3, LUZP1, LUZP2, LYAR, MAGED2, MAP1A, MAP1B, MAP1LC3A, MAP1S, MAP3K3, MAP4, MAP7, MAP7D1, MAPK3, MAPK8,
MAPKAPK2, MARS1, MAT2A, MATR3, MCCC2, MCM3, MDH2, MIDEAS, MIF, MINPP1, MITD1, MKI67, MMS19, MOGS, MOV10, MPRIP, MROH1, MRPS11, MRPS14, MRPS22, MRPS9, MSH2, MSH5, MSH6, MSN,
MTAP, MTDH, MTHFD1, MTHFD1L, MTHFD2, MVB12A, MX1, MYBBP1A, MYC, MYCBP2, MYH10, MYH11, MYH14, MYH9, MYL1, MYL12A, MYL12B, MYL6, MYL6B, MYO18A, MYO1A, MYO1C, MYO1D, MYO1E, MYO1F,
MYO3B, MYO6, MYOF, NADSYN1, NAP1L1, NAT1, NAT10, NCAPG, NCCRP1, NCKAP1, NCLN, NCOA5, NCSTN, NDUFB4, NDUFS1, NEDD4, NEK1, NEXN, NFKB1, NIPSNAP1, NIPSNAP2, NME1, NOC2L, NOLC1, NOMO2,
NONO, NOP2, NOP56, NOP58, NOTCH3, NPLOC4, NPM1, NSMAF, NTPCR, NUCLEOLIN, NUMA1, NUP107, NUP133, NUP153, NUP160, NUP205, NUP214, NUP93, NUP98, OAT, OLA1, OSBP, OXSR1, PABPC1, PAICS,
PAN2, PARP1, PAWR, PCBP1, PCLO, PCMT1, PCNA, PDCD6, PDCD6IP, PDIA3, PDIA6, PDLIM7, PDXK, PEF1, PELP1, PFKFB2, PFKL, PFKM, PFKP, PGAM5, PGAP1, PGM3, PHB1, PHGDH, PIP4K2C,
PKM, PKP4, PLA2G4A, PLBD1, PLCD3, PLEC, PLEK2, PLIN3, PLOD1, PLOD3, PLS1, PLS3, PMM1, POF1B, POFUT2, POLD1, POLG, POP1, PPA1, PPIA, PPIB, PPP1CA, PPP1CB, PPP1CC, PPP1R12A,
PPP1R9B, PPP2R1A, PPP3CA, PPP6R3, PRDX1, PRDX2, PRDX3, PRDX6, PRKAR2A, PRKCA, PRKCI, PRKDC, PRMT5, PRP4K, PRPF38B, PRPF39, PRPF6, PRPS2, PSIP1, PSMB5, PSMC6, PSMD2, PSMD5, PSMD6, PTBP1,
PTCD3, PTER, PTGS2, PTP4A3, PTPN11, PURA, PYCR1, PYGB, RAB10, RAB11A, RAB11B, RAB13, RAB22A, RAB35, RAB5B, RAB5C, RAB7A, RAC1, RAC2, RACGAP1, RACK1, RAI14, RALB, RAN, RASSF1,
RASSF5, RB1, RBBP4, RBBP6, RBBP7, RBM12B, RBM14, RBM15, RBM15B, RBM22, RBM28, RBM3, RBM39, RBMX, RBMXL2, RBSN, RCBTB1, RCC2, RDX, RFC1, RHOT1, RHOT2, RIPK3, RNPS1, RO60,
RPA1, RPA2, RPA3, RPL10, RPL10A, RPL11, RPL12, RPL13, RPL13A, RPL14, RPL15, RPL17, RPL18, RPL18A, RPL19, RPL21, RPL22, RPL23, RPL23A, RPL24, RPL26, RPL27, RPL27A, RPL28, RPL29,
RPL3, RPL30, RPL31, RPL35A, RPL36, RPL36A, RPL36AL, RPL37A, RPL38, RPL4, RPL5, RPL6, RPL7, RPL7A, RPL8, RPLP0, RPLP1, RPLP2, RPN1, RPN2, RPS11, RPS12, RPS13, RPS14, RPS15A,
RPS16, RPS17, RPS18, RPS19, RPS2, RPS20, RPS23, RPS24, RPS25, RPS26, RPS27, RPS27L, RPS28, RPS3, RPS3A, RPS4X, RPS4Y1, RPS5, RPS6, RPS7, RPS8, RPS9, RPSA, RRAS, RRP1,
RRP12, RRP1B, RSL1D1, RSU1, RTCB, RUVBL1, RUVBL2, S100A11, S100A6, S100A7, S100A8, S100A9, SAFB, SAFB2, SAMHD1, SCARB2, SCD, SCIN, SCP2, SCYL2, SDHA, SEC23A, SEC24B, SEC61A1, SEC61B,
SENP3, SEPTIN2, SEPTIN7, SEPTIN9, SERBP1, SERPINA3, SERPINB1, SERPINB4, SERPINB6, SERPINH1, SET, SF3A1, SF3B1, SF3B2, SF3B3, SFMBT1, SFN, SFPQ, SFXN1, SGTA, SHC1, SHMT2, SHOC2, SIRT7, SLC16A3,
SLC25A1, SLC25A10, SLC25A11, SLC25A13, SLC25A22, SLC25A3, SLC25A4, SLC25A5, SLC25A6, SLC27A4, SLC2A1, SLC35F6, SLFN5, SMAP1, SMARCA1, SMARCA5, SMARCC2, SMG1, SMPD4, SMU1, SNRNP200, SNRPC, SNRPD1, SNRPD2, SNRPD3,
SNRPE, SNRPG, SNX2, SOS1, SP1, SPECC1, SPECC1L, SPTAN1, SPTBN1, SPTLC1, SQSTM1, SRP14, SRP68, SRP72, SRP9, SRPK1, SRPK2, SRPX, SRRM1, SRRM2, SRRT, SRSF1, SRSF10, SRSF2, SRSF3,
SRSF4, SRSF5, SRSF6, SRSF7, SRSF9, SSBP1, SSR4, ST13P4, STARD10, STAT1, STAT3, STAU1, STK3, STK4, STOM, STRBP, STRN3, STT3A, STX8, SUMO2, SUN2, SUPT16H, SVIL, SYNCRIP, SYNPO,
TACSTD2, TAF15, TAGLN2, TALDO1, TAOK2, TARDBP, TBL2, TCERG1, TCF3, TCF7L2, TCOF1, TCP1, TECR, TF, TFG, TFRC, THEM6, THOC1, THOC6, THRAP3, TIA1, TIAL1, TIMM50, TKFC, TLN1,
TM9SF1, TMEM160, TMEM192, TMEM33, TMOD3, TMPO, TNPO1, TNRC6B, TNXB, TOP1, TOP2A, TOP2B, TOR1AIP1, TP53, TP53I3, TPM1, TPM2, TPM3, TPR, TPT1, TRA2A, TRAP1, TRIM21, TRIM23, TRIM28,
TRIM41, TRIP12, TRRAP, TSC22D1, TTC39B, TUBA1A, TUBA1B, TUBA1C, TUBA3C, TUBA4A, TUBB, TUBB1, TUBB2A, TUBB3, TUBB4B, TUBG1, TUFM, TXN, U2AF2, U2SURP, UACA, UBA1, UBA52, UBAP2L, UBB,
UBC, UBD, UBE2L3, UBE2O, UBE3C, UBQLN1, UBTF, UBXN1, UGDH, UNC45A, UPF1, UTP3, VAC14, VAMP7, VAMP8, VAV2, VAV3, VIM, VPS13D, VPS35, VPS4A, VSNL1, VTI1B, WASF1, WASF2,
WDR1, WDR11, WDR18, WDR36, WDR5, WRN, XPO1, XPO5, XPO7, XPOT, XRCC5, XRCC6, XRN2, YAE1, YBX1, YBX3, YLPM1, YME1L1, YTHDF2, YWHAE, ZBED4, ZC3H11A, ZCCHC8, ZNF148, ZNF300,
ZNF326, ZNF512B, ZNF638, ZW10
